Organism: Mus musculus
Source: MSigDB 2026.2.Mm, Mammalian Phenotype Ontology

Members (46):
- Vgf (VGF nerve growth factor inducible)
- Mark2 (MAP/microtubule affinity regulating kinase 2)
- Brd2 (bromodomain containing 2)
- Fto (FTO alpha-ketoglutarate dependent dioxygenase)
- Gdf3 (growth differentiation factor 3)
- Creb3 (cAMP responsive element binding protein 3)
- Cavin1 (caveolae associated 1)
- Etfbkmt (electron transfer flavoprotein beta subunit lysine methyltransferase)
- Acot13 (acyl-CoA thioesterase 13)
- Ndufa1 (NADH:ubiquinone oxidoreductase subunit A1)
- C2cd5 (C2 calcium-dependent domain containing 5)
- Oma1 (OMA1 zinc metallopeptidase)
- Arrdc3 (arrestin domain containing 3)
- Tbc1d4 (TBC1 domain family, member 4)
- Synm (synemin, intermediate filament protein)
- Ncor1 (nuclear receptor co-repressor 1)
- Gdf15 (growth differentiation factor 15)
- Ptpn1 (protein tyrosine phosphatase, non-receptor type 1)
- Mpzl3 (myelin protein zero-like 3)
- Kcna3 (potassium voltage-gated channel, shaker-related subfamily, member 3)
- Dll1 (delta like canonical Notch ligand 1)
- Leap2 (liver-expressed antimicrobial peptide 2)
- Tgfb1 (transforming growth factor, beta 1)
- Itprid2 (ITPR interacting domain containing 2)
- Clock (clock circadian regulator)
- Tafa1 (TAFA chemokine like family member 1)
- Tbc1d1 (TBC1 domain family, member 1)
- Nucks1 (nuclear casein kinase and cyclin-dependent kinase substrate 1)
- Per1 (period circadian clock 1)
- Hif1an (hypoxia-inducible factor 1, alpha subunit inhibitor)
- Pitrm1 (pitrilysin metallepetidase 1)
- Igfbp3 (insulin-like growth factor binding protein 3)
- Htr2c (5-hydroxytryptamine (serotonin) receptor 2C)
- Per2 (period circadian clock 2)
- Gfra2 (glial cell line derived neurotrophic factor family receptor alpha 2)
- Uqcrfs1 (ubiquinol-cytochrome c reductase, Rieske iron-sulfur polypeptide 1)
- Acer1 (alkaline ceramidase 1)
- Akt1 (Akt serine/threonine kinase 1)
- Gnas (GNAS complex locus)
- Ppp1r3g (protein phosphatase 1, regulatory subunit 3G)
- Cd36 (CD36 molecule)
- C1qtnf2 (C1q and tumor necrosis factor related protein 2)
- Htr6 (5-hydroxytryptamine (serotonin) receptor 6)
- Umod (uromodulin)
- Cnot6l (CCR4-NOT transcription complex, subunit 6-like)
- Arv1 (ARV1 homolog, fatty acid homeostasis modulator)

Gene list: MP_ABNORMAL_BASAL_METABOLISM
any anomaly in heat production of an organism at the lowest level of cell chemistry in an inactive, awake, and fasting state
Exact source: MP:0008961
